Organism: Xenopus tropicalis
Source: Alliance of Genome Resources disease annotations
Evidence codes: IEA electronic annotation

Associated genes (1):
- nfe2l2 (NFE2 like bZIP transcription factor 2): implicated via orthology, IEA based on NFE2L2 (Hsa)

Disease: immunodeficiency, developmental delay, and hypohomocysteinemia
An autosomal dominant intellectual developmental disorder characterized by immunodeficiency, mildly delayed psychomotor development, poor overall growth from infancy, and hypohomocysteinemia that has material basis in heterozygous mutation in the NFE2L2 gene on chromosome 2q31.
Identifier: DOID:0070747
Synonyms: IMDDHH
Parent terms: is a autosomal dominant intellectual developmental disorder; is a primary immunodeficiency disease; is a Developmental Disabilities; is a amino acid metabolic disorder
